# agmatinase activity

Organism: Xenopus tropicalis
Source: Gene Ontology annotations
Aspect: molecular function
Evidence codes: IBA biological aspect of ancestor

Catalysis of the reaction: agmatine + H2O = putrescine + urea.

Genes annotated directly (2):
- agmat (agmatinase (putative)): enables, IBA
- agmat.2 (agmatinase (putative) gene 2): enables, IBA

Identifier: GO:0008783
Parent terms: is a hydrolase activity, acting on carbon-nitrogen (but not peptide) bonds, in linear amidines
